Organism: Homo sapiens
Source: miEAA, NPInter mature

microRNAs (73):
hsa-miR-582-3p, hsa-miR-200a-5p, hsa-miR-20b-3p, hsa-miR-487a-3p, hsa-miR-455-3p, hsa-miR-378e, hsa-miR-302b-3p, hsa-miR-500b-5p, hsa-miR-106a-3p, hsa-miR-330-3p, hsa-miR-154-3p, hsa-miR-526b-3p, hsa-miR-302e, hsa-miR-519d-3p, hsa-miR-381-3p, hsa-miR-378i, hsa-miR-302a-3p, hsa-miR-340-5p, hsa-miR-320c, hsa-miR-139-3p, hsa-miR-302d-3p, hsa-miR-520a-5p, hsa-miR-376a-3p, hsa-miR-129-2-3p, hsa-miR-5688,
hsa-miR-520d-5p, hsa-miR-296-3p, hsa-miR-141-3p, hsa-miR-301a-3p, hsa-miR-223-3p, hsa-miR-33b-3p, hsa-miR-129-5p, hsa-miR-33a-3p, hsa-miR-485-3p, hsa-miR-93-3p, hsa-miR-520f-3p, hsa-miR-539-3p, hsa-miR-423-5p, hsa-miR-378h, hsa-miR-212-5p, hsa-miR-362-5p, hsa-miR-376c-3p, hsa-miR-486-3p, hsa-miR-372-3p, hsa-miR-543, hsa-miR-4644, hsa-miR-199a-5p, hsa-miR-106b-3p, hsa-miR-132-3p, hsa-miR-151a-3p,
hsa-miR-384, hsa-miR-670-5p, hsa-miR-378b, hsa-miR-378d, hsa-miR-199b-5p, hsa-miR-520e-3p, hsa-miR-495-3p, hsa-miR-378c, hsa-miR-877-3p, hsa-miR-300, hsa-miR-342-3p, hsa-miR-422a, hsa-miR-371a-3p, hsa-miR-378a-5p, hsa-miR-520b-3p, hsa-miR-503-3p, hsa-miR-378f, hsa-miR-320d, hsa-miR-373-3p, hsa-miR-320b, hsa-miR-376b-3p, hsa-miR-4429, hsa-miR-520c-3p

microRNA set: NONHSAG010760
